Organism: Homo sapiens
Source: miEAA, GO Annotations indirect mature (part 1 of 2)

microRNAs (1975):
hsa-let-7a-3p, hsa-let-7a-5p, hsa-let-7b-3p, hsa-let-7b-5p, hsa-let-7c-3p, hsa-let-7c-5p, hsa-let-7d-5p, hsa-let-7e-5p, hsa-let-7f-1-3p, hsa-let-7f-2-3p, hsa-let-7f-5p, hsa-let-7g-5p, hsa-let-7i-5p, hsa-miR-1-3p, hsa-miR-100-5p, hsa-miR-101-3p, hsa-miR-101-5p, hsa-miR-103a-2-5p, hsa-miR-103a-3p, hsa-miR-103b, hsa-miR-105-5p, hsa-miR-106a-3p, hsa-miR-106a-5p, hsa-miR-106b-3p, hsa-miR-106b-5p,
hsa-miR-107, hsa-miR-10a-3p, hsa-miR-10a-5p, hsa-miR-10b-5p, hsa-miR-1178-3p, hsa-miR-1179, hsa-miR-1180-3p, hsa-miR-1180-5p, hsa-miR-1183, hsa-miR-1184, hsa-miR-1185-1-3p, hsa-miR-1185-2-3p, hsa-miR-1185-5p, hsa-miR-1193, hsa-miR-1197, hsa-miR-1199-5p, hsa-miR-1200, hsa-miR-1202, hsa-miR-1205, hsa-miR-1206, hsa-miR-1207-3p, hsa-miR-1207-5p, hsa-miR-122-3p, hsa-miR-122-5p, hsa-miR-1224-3p,
hsa-miR-1224-5p, hsa-miR-1225-3p, hsa-miR-1226-3p, hsa-miR-1226-5p, hsa-miR-1227-3p, hsa-miR-1227-5p, hsa-miR-1228-3p, hsa-miR-1228-5p, hsa-miR-1229-3p, hsa-miR-122b-3p, hsa-miR-1231, hsa-miR-1233-3p, hsa-miR-1233-5p, hsa-miR-1234-3p, hsa-miR-1236-3p, hsa-miR-1237-3p, hsa-miR-1237-5p, hsa-miR-1238-3p, hsa-miR-1238-5p, hsa-miR-124-3p, hsa-miR-1244, hsa-miR-1245a, hsa-miR-1245b-3p, hsa-miR-1247-3p, hsa-miR-1247-5p,
hsa-miR-1248, hsa-miR-1249-5p, hsa-miR-1250-3p, hsa-miR-1251-3p, hsa-miR-1251-5p, hsa-miR-1252-3p, hsa-miR-1252-5p, hsa-miR-1253, hsa-miR-1255a, hsa-miR-1255b-5p, hsa-miR-1256, hsa-miR-1257, hsa-miR-1258, hsa-miR-125a-3p, hsa-miR-125a-5p, hsa-miR-125b-2-3p, hsa-miR-125b-5p, hsa-miR-126-3p, hsa-miR-126-5p, hsa-miR-1260a, hsa-miR-1260b, hsa-miR-1262, hsa-miR-1264, hsa-miR-1265, hsa-miR-1266-3p,
hsa-miR-1266-5p, hsa-miR-1267, hsa-miR-1268a, hsa-miR-1268b, hsa-miR-127-3p, hsa-miR-127-5p, hsa-miR-1270, hsa-miR-1271-5p, hsa-miR-1272, hsa-miR-1273h-5p, hsa-miR-1275, hsa-miR-1276, hsa-miR-1277-5p, hsa-miR-1278, hsa-miR-1279, hsa-miR-128-1-5p, hsa-miR-128-2-5p, hsa-miR-128-3p, hsa-miR-1281, hsa-miR-1283, hsa-miR-1285-3p, hsa-miR-1285-5p, hsa-miR-1286, hsa-miR-1287-3p, hsa-miR-1287-5p,
hsa-miR-1289, hsa-miR-129-1-3p, hsa-miR-129-2-3p, hsa-miR-129-5p, hsa-miR-1292-3p, hsa-miR-1292-5p, hsa-miR-1293, hsa-miR-1294, hsa-miR-1295b-3p, hsa-miR-1296-3p, hsa-miR-1296-5p, hsa-miR-1297, hsa-miR-1298-3p, hsa-miR-1298-5p, hsa-miR-1299, hsa-miR-1301-3p, hsa-miR-1302, hsa-miR-1303, hsa-miR-1304-3p, hsa-miR-1304-5p, hsa-miR-1305, hsa-miR-1306-5p, hsa-miR-1307-3p, hsa-miR-130a-3p, hsa-miR-130a-5p,
hsa-miR-130b-3p, hsa-miR-130b-5p, hsa-miR-132-3p, hsa-miR-1321, hsa-miR-1322, hsa-miR-1323, hsa-miR-133a-3p, hsa-miR-133a-5p, hsa-miR-133b, hsa-miR-134-3p, hsa-miR-134-5p, hsa-miR-1343-3p, hsa-miR-1343-5p, hsa-miR-135a-3p, hsa-miR-135a-5p, hsa-miR-135b-3p, hsa-miR-135b-5p, hsa-miR-136-3p, hsa-miR-136-5p, hsa-miR-138-1-3p, hsa-miR-138-2-3p, hsa-miR-138-5p, hsa-miR-139-3p, hsa-miR-139-5p, hsa-miR-140-3p,
hsa-miR-140-5p, hsa-miR-141-3p, hsa-miR-141-5p, hsa-miR-142-3p, hsa-miR-142-5p, hsa-miR-143-3p, hsa-miR-143-5p, hsa-miR-144-3p, hsa-miR-144-5p, hsa-miR-145-3p, hsa-miR-145-5p, hsa-miR-1468-3p, hsa-miR-146a-3p, hsa-miR-146a-5p, hsa-miR-146b-5p, hsa-miR-1470, hsa-miR-147a, hsa-miR-148a-3p, hsa-miR-148a-5p, hsa-miR-148b-3p, hsa-miR-148b-5p, hsa-miR-149-3p, hsa-miR-149-5p, hsa-miR-150-3p, hsa-miR-150-5p,
hsa-miR-151a-3p, hsa-miR-151a-5p, hsa-miR-152-3p, hsa-miR-152-5p, hsa-miR-153-3p, hsa-miR-153-5p, hsa-miR-1537-5p, hsa-miR-154-5p, hsa-miR-155-3p, hsa-miR-155-5p, hsa-miR-15a-3p, hsa-miR-15a-5p, hsa-miR-15b-5p, hsa-miR-16-1-3p, hsa-miR-16-2-3p, hsa-miR-16-5p, hsa-miR-17-3p, hsa-miR-17-5p, hsa-miR-181a-5p, hsa-miR-181b-2-3p, hsa-miR-181b-3p, hsa-miR-181b-5p, hsa-miR-181c-5p, hsa-miR-181d-3p, hsa-miR-181d-5p,
hsa-miR-182-3p, hsa-miR-182-5p, hsa-miR-1825, hsa-miR-1827, hsa-miR-183-3p, hsa-miR-183-5p, hsa-miR-184, hsa-miR-185-3p, hsa-miR-185-5p, hsa-miR-186-3p, hsa-miR-186-5p, hsa-miR-187-5p, hsa-miR-188-3p, hsa-miR-188-5p, hsa-miR-18a-3p, hsa-miR-18a-5p, hsa-miR-18b-5p, hsa-miR-1908-5p, hsa-miR-1909-3p, hsa-miR-190a-3p, hsa-miR-190a-5p, hsa-miR-190b-5p, hsa-miR-191-5p, hsa-miR-1910-3p, hsa-miR-1910-5p,
hsa-miR-1911-3p, hsa-miR-1913, hsa-miR-1914-3p, hsa-miR-1914-5p, hsa-miR-1915-3p, hsa-miR-1915-5p, hsa-miR-192-3p, hsa-miR-192-5p, hsa-miR-193a-3p, hsa-miR-193a-5p, hsa-miR-193b-3p, hsa-miR-193b-5p, hsa-miR-194-3p, hsa-miR-194-5p, hsa-miR-195-3p, hsa-miR-195-5p, hsa-miR-196a-3p, hsa-miR-196a-5p, hsa-miR-196b-5p, hsa-miR-197-3p, hsa-miR-1976, hsa-miR-198, hsa-miR-199a-3p, hsa-miR-199a-5p, hsa-miR-199b-3p,
hsa-miR-199b-5p, hsa-miR-19a-3p, hsa-miR-19a-5p, hsa-miR-19b-1-5p, hsa-miR-19b-2-5p, hsa-miR-19b-3p, hsa-miR-200a-3p, hsa-miR-200a-5p, hsa-miR-200b-3p, hsa-miR-200b-5p, hsa-miR-200c-3p, hsa-miR-200c-5p, hsa-miR-202-3p, hsa-miR-203a-3p, hsa-miR-203a-5p, hsa-miR-203b-3p, hsa-miR-204-3p, hsa-miR-204-5p, hsa-miR-205-3p, hsa-miR-205-5p, hsa-miR-2052, hsa-miR-2053, hsa-miR-2054, hsa-miR-206, hsa-miR-208a-5p,
hsa-miR-208b-5p, hsa-miR-20a-3p, hsa-miR-20a-5p, hsa-miR-20b-5p, hsa-miR-21-3p, hsa-miR-21-5p, hsa-miR-210-3p, hsa-miR-210-5p, hsa-miR-211-3p, hsa-miR-211-5p, hsa-miR-2110, hsa-miR-2113, hsa-miR-2115-3p, hsa-miR-2115-5p, hsa-miR-2116-3p, hsa-miR-212-3p, hsa-miR-212-5p, hsa-miR-214-3p, hsa-miR-214-5p, hsa-miR-215-5p, hsa-miR-216a-3p, hsa-miR-216a-5p, hsa-miR-216b-3p, hsa-miR-216b-5p, hsa-miR-217-5p,
hsa-miR-218-1-3p, hsa-miR-218-2-3p, hsa-miR-218-5p, hsa-miR-219a-1-3p, hsa-miR-219a-2-3p, hsa-miR-219a-5p, hsa-miR-219b-3p, hsa-miR-22-3p, hsa-miR-22-5p, hsa-miR-221-3p, hsa-miR-221-5p, hsa-miR-222-3p, hsa-miR-223-3p, hsa-miR-223-5p, hsa-miR-224-3p, hsa-miR-224-5p, hsa-miR-2276-3p, hsa-miR-2276-5p, hsa-miR-2278, hsa-miR-2355-3p, hsa-miR-2355-5p, hsa-miR-2392, hsa-miR-23a-3p, hsa-miR-23a-5p, hsa-miR-23b-3p,
hsa-miR-23b-5p, hsa-miR-24-1-5p, hsa-miR-24-2-5p, hsa-miR-24-3p, hsa-miR-2467-3p, hsa-miR-2467-5p, hsa-miR-25-3p, hsa-miR-25-5p, hsa-miR-2681-5p, hsa-miR-2682-3p, hsa-miR-26a-1-3p, hsa-miR-26a-2-3p, hsa-miR-26a-5p, hsa-miR-26b-3p, hsa-miR-26b-5p, hsa-miR-27a-3p, hsa-miR-27b-3p, hsa-miR-27b-5p, hsa-miR-28-5p, hsa-miR-2861, hsa-miR-296-3p, hsa-miR-296-5p, hsa-miR-297, hsa-miR-299-3p, hsa-miR-299-5p,
hsa-miR-29a-3p, hsa-miR-29a-5p, hsa-miR-29b-2-5p, hsa-miR-29b-3p, hsa-miR-29c-3p, hsa-miR-300, hsa-miR-301a-3p, hsa-miR-301a-5p, hsa-miR-301b-3p, hsa-miR-301b-5p, hsa-miR-302a-3p, hsa-miR-302a-5p, hsa-miR-302b-3p, hsa-miR-302c-3p, hsa-miR-302c-5p, hsa-miR-302d-3p, hsa-miR-302e, hsa-miR-302f, hsa-miR-3064-3p, hsa-miR-3064-5p, hsa-miR-3065-3p, hsa-miR-3065-5p, hsa-miR-3074-3p, hsa-miR-30a-3p, hsa-miR-30a-5p,
hsa-miR-30b-3p, hsa-miR-30b-5p, hsa-miR-30c-1-3p, hsa-miR-30c-2-3p, hsa-miR-30c-5p, hsa-miR-30d-3p, hsa-miR-30d-5p, hsa-miR-30e-3p, hsa-miR-30e-5p, hsa-miR-31-5p, hsa-miR-3115, hsa-miR-3116, hsa-miR-3117-5p, hsa-miR-3118, hsa-miR-3120-3p, hsa-miR-3120-5p, hsa-miR-3121-3p, hsa-miR-3121-5p, hsa-miR-3122, hsa-miR-3123, hsa-miR-3124-3p, hsa-miR-3125, hsa-miR-3126-3p, hsa-miR-3126-5p, hsa-miR-3127-3p,
hsa-miR-3127-5p, hsa-miR-3128, hsa-miR-3129-3p, hsa-miR-3129-5p, hsa-miR-3130-3p, hsa-miR-3130-5p, hsa-miR-3133, hsa-miR-3134, hsa-miR-3135b, hsa-miR-3136-3p, hsa-miR-3136-5p, hsa-miR-3139, hsa-miR-3141, hsa-miR-3144-3p, hsa-miR-3144-5p, hsa-miR-3145-3p, hsa-miR-3145-5p, hsa-miR-3148, hsa-miR-3149, hsa-miR-3150a-3p, hsa-miR-3150b-3p, hsa-miR-3151-3p, hsa-miR-3151-5p, hsa-miR-3152-3p, hsa-miR-3152-5p,
hsa-miR-3153, hsa-miR-3154, hsa-miR-3155a, hsa-miR-3155b, hsa-miR-3156-3p, hsa-miR-3157-5p, hsa-miR-3158-3p, hsa-miR-3158-5p, hsa-miR-3159, hsa-miR-3160-3p, hsa-miR-3160-5p, hsa-miR-3161, hsa-miR-3162-3p, hsa-miR-3162-5p, hsa-miR-3163, hsa-miR-3164, hsa-miR-3165, hsa-miR-3167, hsa-miR-3169, hsa-miR-3170, hsa-miR-3171, hsa-miR-3173-3p, hsa-miR-3174, hsa-miR-3175, hsa-miR-3177-5p,
hsa-miR-3178, hsa-miR-3179, hsa-miR-3180, hsa-miR-3180-3p, hsa-miR-3180-5p, hsa-miR-3182, hsa-miR-3184-3p, hsa-miR-3184-5p, hsa-miR-3185, hsa-miR-3187-3p, hsa-miR-3187-5p, hsa-miR-3188, hsa-miR-3189-5p, hsa-miR-3190-3p, hsa-miR-3190-5p, hsa-miR-3191-3p, hsa-miR-3191-5p, hsa-miR-3192-3p, hsa-miR-3192-5p, hsa-miR-3194-3p, hsa-miR-3194-5p, hsa-miR-3196, hsa-miR-3197, hsa-miR-3198, hsa-miR-3199,
hsa-miR-32-3p, hsa-miR-32-5p, hsa-miR-3200-3p, hsa-miR-3200-5p, hsa-miR-3201, hsa-miR-3202, hsa-miR-320a-3p, hsa-miR-320b, hsa-miR-320c, hsa-miR-320d, hsa-miR-320e, hsa-miR-323a-3p, hsa-miR-323a-5p, hsa-miR-323b-3p, hsa-miR-324-3p, hsa-miR-324-5p, hsa-miR-326, hsa-miR-328-3p, hsa-miR-328-5p, hsa-miR-329-3p, hsa-miR-329-5p, hsa-miR-330-3p, hsa-miR-330-5p, hsa-miR-331-3p, hsa-miR-331-5p,
hsa-miR-335-3p, hsa-miR-335-5p, hsa-miR-337-3p, hsa-miR-338-3p, hsa-miR-338-5p, hsa-miR-339-5p, hsa-miR-33a-3p, hsa-miR-33a-5p, hsa-miR-33b-5p, hsa-miR-340-3p, hsa-miR-340-5p, hsa-miR-342-3p, hsa-miR-342-5p, hsa-miR-34a-3p, hsa-miR-34a-5p, hsa-miR-34b-3p, hsa-miR-34b-5p, hsa-miR-34c-3p, hsa-miR-34c-5p, hsa-miR-3529-3p, hsa-miR-3529-5p, hsa-miR-3605-5p, hsa-miR-3606-3p, hsa-miR-3606-5p, hsa-miR-3609,
hsa-miR-361-3p, hsa-miR-361-5p, hsa-miR-3611, hsa-miR-3612, hsa-miR-3613-3p, hsa-miR-3614-5p, hsa-miR-3615, hsa-miR-3616-3p, hsa-miR-3616-5p, hsa-miR-3617-5p, hsa-miR-3618, hsa-miR-3619-5p, hsa-miR-362-3p, hsa-miR-362-5p, hsa-miR-3622a-5p, hsa-miR-3622b-5p, hsa-miR-363-3p, hsa-miR-363-5p, hsa-miR-3646, hsa-miR-3649, hsa-miR-3650, hsa-miR-3652, hsa-miR-3657, hsa-miR-3658, hsa-miR-3659,
hsa-miR-365a-3p, hsa-miR-365a-5p, hsa-miR-365b-3p, hsa-miR-365b-5p, hsa-miR-3660, hsa-miR-3661, hsa-miR-3662, hsa-miR-3663-3p, hsa-miR-3663-5p, hsa-miR-3664-3p, hsa-miR-3664-5p, hsa-miR-3665, hsa-miR-3666, hsa-miR-3667-3p, hsa-miR-3667-5p, hsa-miR-3668, hsa-miR-367-3p, hsa-miR-367-5p, hsa-miR-3670, hsa-miR-3671, hsa-miR-3672, hsa-miR-3674, hsa-miR-3675-5p, hsa-miR-3677-5p, hsa-miR-3678-3p,
hsa-miR-3679-3p, hsa-miR-3679-5p, hsa-miR-3680-5p, hsa-miR-3681-3p, hsa-miR-3681-5p, hsa-miR-3682-5p, hsa-miR-3686, hsa-miR-3688-3p, hsa-miR-3688-5p, hsa-miR-3689a-3p, hsa-miR-3689a-5p, hsa-miR-3689b-3p, hsa-miR-3689b-5p, hsa-miR-3689c, hsa-miR-3689d, hsa-miR-3689e, hsa-miR-3689f, hsa-miR-369-3p, hsa-miR-3691-3p, hsa-miR-3691-5p, hsa-miR-3692-3p, hsa-miR-3692-5p, hsa-miR-370-3p, hsa-miR-370-5p, hsa-miR-3714,
hsa-miR-371a-3p, hsa-miR-371a-5p, hsa-miR-371b-5p, hsa-miR-372-3p, hsa-miR-372-5p, hsa-miR-373-3p, hsa-miR-373-5p, hsa-miR-374a-3p, hsa-miR-374a-5p, hsa-miR-374b-3p, hsa-miR-374b-5p, hsa-miR-374c-3p, hsa-miR-375-3p, hsa-miR-376a-2-5p, hsa-miR-376a-3p, hsa-miR-376a-5p, hsa-miR-376b-5p, hsa-miR-376c-3p, hsa-miR-376c-5p, hsa-miR-377-3p, hsa-miR-377-5p, hsa-miR-378a-3p, hsa-miR-378a-5p, hsa-miR-378c, hsa-miR-378g,
hsa-miR-378j, hsa-miR-379-3p, hsa-miR-379-5p, hsa-miR-380-3p, hsa-miR-381-3p, hsa-miR-381-5p, hsa-miR-382-3p, hsa-miR-382-5p, hsa-miR-383-3p, hsa-miR-383-5p, hsa-miR-384, hsa-miR-3908, hsa-miR-3909, hsa-miR-3910, hsa-miR-3913-5p, hsa-miR-3914, hsa-miR-3915, hsa-miR-3916, hsa-miR-3918, hsa-miR-3919, hsa-miR-3920, hsa-miR-3921, hsa-miR-3924, hsa-miR-3925-3p, hsa-miR-3925-5p,
hsa-miR-3926, hsa-miR-3927-3p, hsa-miR-3928-3p, hsa-miR-3928-5p, hsa-miR-3929, hsa-miR-3934-3p, hsa-miR-3934-5p, hsa-miR-3935, hsa-miR-3936, hsa-miR-3937, hsa-miR-3939, hsa-miR-3941, hsa-miR-3942-3p, hsa-miR-3942-5p, hsa-miR-3943, hsa-miR-3944-5p, hsa-miR-3960, hsa-miR-3972, hsa-miR-3973, hsa-miR-3974, hsa-miR-3975, hsa-miR-3976, hsa-miR-3978, hsa-miR-409-3p, hsa-miR-409-5p,
hsa-miR-410-3p, hsa-miR-411-3p, hsa-miR-411-5p, hsa-miR-412-3p, hsa-miR-421, hsa-miR-422a, hsa-miR-423-3p, hsa-miR-423-5p, hsa-miR-424-5p, hsa-miR-425-3p, hsa-miR-425-5p, hsa-miR-4251, hsa-miR-4252, hsa-miR-4253, hsa-miR-4254, hsa-miR-4255, hsa-miR-4256, hsa-miR-4257, hsa-miR-4258, hsa-miR-4259, hsa-miR-4260, hsa-miR-4261, hsa-miR-4262, hsa-miR-4263, hsa-miR-4265,
hsa-miR-4266, hsa-miR-4267, hsa-miR-4268, hsa-miR-4269, hsa-miR-4270, hsa-miR-4271, hsa-miR-4272, hsa-miR-4273, hsa-miR-4274, hsa-miR-4275, hsa-miR-4276, hsa-miR-4277, hsa-miR-4278, hsa-miR-4279, hsa-miR-4282, hsa-miR-4283, hsa-miR-4284, hsa-miR-4287, hsa-miR-429, hsa-miR-4291, hsa-miR-4292, hsa-miR-4293, hsa-miR-4294, hsa-miR-4295, hsa-miR-4296,
hsa-miR-4297, hsa-miR-4298, hsa-miR-4300, hsa-miR-4301, hsa-miR-4302, hsa-miR-4303, hsa-miR-4304, hsa-miR-4306, hsa-miR-4307, hsa-miR-4308, hsa-miR-4309, hsa-miR-431-3p, hsa-miR-431-5p, hsa-miR-4310, hsa-miR-4311, hsa-miR-4313, hsa-miR-4314, hsa-miR-4315, hsa-miR-4316, hsa-miR-4317, hsa-miR-4318, hsa-miR-4319, hsa-miR-432-3p, hsa-miR-432-5p, hsa-miR-4320,
hsa-miR-4322, hsa-miR-4323, hsa-miR-4325, hsa-miR-4327, hsa-miR-4328, hsa-miR-4329, hsa-miR-433-3p, hsa-miR-433-5p, hsa-miR-4330, hsa-miR-4420, hsa-miR-4421, hsa-miR-4422, hsa-miR-4423-3p, hsa-miR-4423-5p, hsa-miR-4424, hsa-miR-4425, hsa-miR-4426, hsa-miR-4428, hsa-miR-4429, hsa-miR-4430, hsa-miR-4433a-3p, hsa-miR-4433a-5p, hsa-miR-4433b-3p, hsa-miR-4434, hsa-miR-4435,
hsa-miR-4436b-3p, hsa-miR-4436b-5p, hsa-miR-4437, hsa-miR-4438, hsa-miR-4439, hsa-miR-4441, hsa-miR-4443, hsa-miR-4445-5p, hsa-miR-4446-3p, hsa-miR-4446-5p, hsa-miR-4447, hsa-miR-4448, hsa-miR-4450, hsa-miR-4451, hsa-miR-4452, hsa-miR-4453, hsa-miR-4454, hsa-miR-4455, hsa-miR-4456, hsa-miR-4457, hsa-miR-4458, hsa-miR-4460, hsa-miR-4465, hsa-miR-4466, hsa-miR-4467,
hsa-miR-4468, hsa-miR-4469, hsa-miR-4470, hsa-miR-4471, hsa-miR-4472, hsa-miR-4474-5p, hsa-miR-4475, hsa-miR-4476, hsa-miR-4477a, hsa-miR-4478, hsa-miR-448, hsa-miR-4480, hsa-miR-4481, hsa-miR-4482-3p, hsa-miR-4482-5p, hsa-miR-4483, hsa-miR-4484, hsa-miR-4485-5p, hsa-miR-4486, hsa-miR-4487, hsa-miR-4488, hsa-miR-4489, hsa-miR-4490, hsa-miR-4491, hsa-miR-4492,
hsa-miR-4493, hsa-miR-4495, hsa-miR-4496, hsa-miR-4498, hsa-miR-4499, hsa-miR-449a, hsa-miR-449b-3p, hsa-miR-449b-5p, hsa-miR-4500, hsa-miR-4502, hsa-miR-4505, hsa-miR-4508, hsa-miR-450a-1-3p, hsa-miR-450a-2-3p, hsa-miR-450b-3p, hsa-miR-4510, hsa-miR-4511, hsa-miR-4513, hsa-miR-4514, hsa-miR-4516, hsa-miR-4518, hsa-miR-4519, hsa-miR-451a, hsa-miR-451b, hsa-miR-452-5p,
hsa-miR-4524a-3p, hsa-miR-4524a-5p, hsa-miR-4524b-3p, hsa-miR-4524b-5p, hsa-miR-4525, hsa-miR-4526, hsa-miR-4530, hsa-miR-4531, hsa-miR-4533, hsa-miR-4534, hsa-miR-4537, hsa-miR-4538, hsa-miR-4539, hsa-miR-454-3p, hsa-miR-454-5p, hsa-miR-455-3p, hsa-miR-455-5p, hsa-miR-4632-5p, hsa-miR-4633-3p, hsa-miR-4635, hsa-miR-4638-5p, hsa-miR-4639-3p, hsa-miR-4639-5p, hsa-miR-4640-3p, hsa-miR-4640-5p,
hsa-miR-4641, hsa-miR-4643, hsa-miR-4644, hsa-miR-4645-5p, hsa-miR-4646-3p, hsa-miR-4646-5p, hsa-miR-4647, hsa-miR-4648, hsa-miR-4649-3p, hsa-miR-4650-3p, hsa-miR-4650-5p, hsa-miR-4651, hsa-miR-4652-3p, hsa-miR-4652-5p, hsa-miR-4653-3p, hsa-miR-4653-5p, hsa-miR-4654, hsa-miR-4655-5p, hsa-miR-4656, hsa-miR-4657, hsa-miR-4659a-3p, hsa-miR-4659a-5p, hsa-miR-4659b-3p, hsa-miR-4659b-5p, hsa-miR-466,
hsa-miR-4660, hsa-miR-4661-3p, hsa-miR-4662a-3p, hsa-miR-4662a-5p, hsa-miR-4662b, hsa-miR-4664-5p, hsa-miR-4665-5p, hsa-miR-4666a-3p, hsa-miR-4666a-5p, hsa-miR-4667-3p, hsa-miR-4667-5p, hsa-miR-4668-3p, hsa-miR-4668-5p, hsa-miR-4669, hsa-miR-4671-3p, hsa-miR-4671-5p, hsa-miR-4672, hsa-miR-4673, hsa-miR-4674, hsa-miR-4676-5p, hsa-miR-4677-3p, hsa-miR-4678, hsa-miR-4679, hsa-miR-4680-5p, hsa-miR-4682,
hsa-miR-4683, hsa-miR-4684-5p, hsa-miR-4685-3p, hsa-miR-4685-5p, hsa-miR-4687-5p, hsa-miR-4688, hsa-miR-4689, hsa-miR-4690-3p, hsa-miR-4690-5p, hsa-miR-4691-3p, hsa-miR-4691-5p, hsa-miR-4692, hsa-miR-4693-3p, hsa-miR-4693-5p, hsa-miR-4694-5p, hsa-miR-4695-3p, hsa-miR-4695-5p, hsa-miR-4696, hsa-miR-4697-5p, hsa-miR-4698, hsa-miR-4699-5p, hsa-miR-4700-3p, hsa-miR-4700-5p, hsa-miR-4701-3p, hsa-miR-4701-5p,
hsa-miR-4703-3p, hsa-miR-4703-5p, hsa-miR-4704-3p, hsa-miR-4706, hsa-miR-4707-3p, hsa-miR-4708-5p, hsa-miR-4709-3p, hsa-miR-4709-5p, hsa-miR-4710, hsa-miR-4711-3p, hsa-miR-4712-3p, hsa-miR-4712-5p, hsa-miR-4713-3p, hsa-miR-4713-5p, hsa-miR-4714-3p, hsa-miR-4714-5p, hsa-miR-4715-3p, hsa-miR-4716-3p, hsa-miR-4717-3p, hsa-miR-4717-5p, hsa-miR-4720-5p, hsa-miR-4721, hsa-miR-4722-3p, hsa-miR-4722-5p, hsa-miR-4723-5p

microRNA set: protein stabilization (GO:0050821)
